Organism: Homo sapiens
Source: Harmonizome dataset GeneRIF Biological Term Annotations
Set type: biological term
Association: gene-biological term associations from literature-supported statements describing functions of genes
Measurement: association by literature curation

Genes (13):
- CCN2 (cellular communication network factor 2)
- COL1A1 (collagen type I alpha 1 chain)
- COL1A2 (collagen type I alpha 2 chain)
- EGFR (epidermal growth factor receptor)
- ETS1 (ETS proto-oncogene 1, transcription factor)
- ITGA5 (integrin subunit alpha 5)
- LGALS1 (galectin 1)
- MAPK1 (mitogen-activated protein kinase 1)
- PPARG (peroxisome proliferator activated receptor gamma)
- PTK2 (protein tyrosine kinase 2)
- SLC8A1 (solute carrier family 8 member A1)
- SMAD3 (SMAD family member 3)
- TGFB1 (transforming growth factor beta 1)

Gene set: tgfbeta1stimulated
